PIK3CB
Homo sapiens, Harmonizome dataset PhosphoSitePlus Substrates of Kinases

phosphatidylinositol-4,5-bisphosphate 3-kinase, catalytic subunit beta. This gene encodes an isoform of the catalytic subunit of phosphoinositide 3-kinase (PI3K). These kinases are important in signaling pathways involving receptors on the outer membrane of eukaryotic cells and are named for their catalytic subunit. The encoded protein is the catalytic subunit for PI3Kbeta (PI3KB). PI3KB has been shown to be part of the activation pathway in neutrophils which have bound immune complexes at sites of injury or infection. Alternative splicing results in multiple transcript variants. [provided by RefSeq, Dec 2011] (NCBI Entrez Gene Database, 5291)

Link: http://www.ncbi.nlm.nih.gov/gene/5291
Set type: kinase
Association: substrate-kinase associations from low-throughput or high-throughput phosphoproteomics data
Measurement: association by data aggregation

Genes (1):
- PIK3CB (phosphatidylinositol-4,5-bisphosphate 3-kinase catalytic subunit beta)
